# Connecting Tubule Intercalated Cell Type B (id:131)

Organism: Homo sapiens
Source: Enrichr library HuBMAP ASCT plus B augmented w RNAseq Coexpression
Set type: marker genes of a cell type
Resource: https://hubmapconsortium.github.io/ccf-asct-reporter/

Genes (99):
- AAK1 (AP2 associated kinase 1)
- ABCA9 (ATP binding cassette subfamily A member 9)
- AGBL4 (AGBL carboxypeptidase 4)
- AKAP6 (A-kinase anchoring protein 6)
- ANKS1B (ankyrin repeat and sterile alpha motif domain containing 1B)
- ASPA (aspartoacylase)
- BTBD9 (BTB domain containing 9)
- CABP1 (calcium binding protein 1)
- CACNA1A (calcium voltage-gated channel subunit alpha1 A)
- CACNB4 (calcium voltage-gated channel auxiliary subunit beta 4)
- CAMK2A (calcium/calmodulin dependent protein kinase II alpha)
- CAPS2 (calcyphosine 2)
- CCDC30 (coiled-coil domain containing 30)
- CDKL5 (cyclin dependent kinase like 5)
- CFAP69 (cilia and flagella associated protein 69)
- CLN5 (CLN5 lysosomal BMP synthase)
- CNDP1 (carnosine dipeptidase 1)
- CPNE6 (copine 6)
- CSMD3 (CUB and Sushi multiple domains 3)
- CYP46A1 (cytochrome P450 family 46 subfamily A member 1)
- DGKB (diacylglycerol kinase beta)
- DNAH7 (dynein axonemal heavy chain 7)
- DPP6 (dipeptidyl peptidase like 6)
- EFCAB6 (EF-hand calcium binding domain 6)
- ENPP6 (ectonucleotide pyrophosphatase/phosphodiesterase 6)
- FAM107A (family with sequence similarity 107 member A)
- FAM135B (family with sequence similarity 135 member B)
- FAM228B (family with sequence similarity 228 member B)
- FRRS1L (ferric chelate reductase 1 like)
- GABRA1 (gamma-aminobutyric acid type A receptor subunit alpha1)
- GABRA4 (gamma-aminobutyric acid type A receptor subunit alpha4)
- GABRB1 (gamma-aminobutyric acid type A receptor subunit beta1)
- GPR155 (G protein-coupled receptor 155)
- GRIN2A (glutamate ionotropic receptor NMDA type subunit 2A)
- GRM1 (glutamate metabotropic receptor 1)
- GRM5 (glutamate metabotropic receptor 5)
- GRM7 (glutamate metabotropic receptor 7)
- HHATL (hedgehog acyltransferase like)
- HTR2A (5-hydroxytryptamine receptor 2A)
- HYDIN (HYDIN axonemal central pair apparatus protein)
- HYDIN2 (HYDIN axonemal central pair apparatus protein 2 (pseudogene))
- ICA1L (islet cell autoantigen 1 like)
- KCNB1 (potassium voltage-gated channel subfamily B member 1)
- KCNC2 (potassium voltage-gated channel subfamily C member 2)
- KCNJ6 (potassium inwardly rectifying channel subfamily J member 6)
- KIF6 (kinesin family member 6)
- LGI1 (leucine rich glioma inactivated 1)
- LRRTM2 (leucine rich repeat transmembrane neuronal 2)
- MAGI2 (membrane associated guanylate kinase, WW and PDZ domain containing 2)
- MCF2L2 (MCF.2 cell line derived transforming sequence-like 2)
- MOBP (myelin associated oligodendrocyte basic protein)
- MOG (myelin oligodendrocyte glycoprotein)
- MROH7 (maestro heat like repeat family member 7)
- NEGR1 (neuronal growth regulator 1)
- NTRK3 (neurotrophic receptor tyrosine kinase 3)
- NWD1 (NACHT and WD repeat domain containing 1)
- OMG (oligodendrocyte myelin glycoprotein)
- OPALIN (oligodendrocytic myelin paranodal and inner loop protein)
- PCDH9 (protocadherin 9)
- PDE4DIP (phosphodiesterase 4D interacting protein)
- PHACTR3 (phosphatase and actin regulator 3)
- PLEKHM3 (pleckstrin homology domain containing M3)
- PMP2 (peripheral myelin protein 2)
- RFTN2 (raftlin family member 2)
- RSPH3 (radial spoke head 3)
- SCD5 (stearoyl-CoA desaturase 5)
- SCN2B (sodium voltage-gated channel beta subunit 2)
- SCN3B (sodium voltage-gated channel beta subunit 3)
- SCRG1 (stimulator of chondrogenesis 1)
- SDCCAG8 (SHH signaling and ciliogenesis regulator SDCCAG8)
- SERTAD4BP (SERTA domain containing 4B, pseudogene)
- SGIP1 (SH3GL interacting endocytic adaptor 1)
- SLC22A24 (solute carrier family 22 member 24)
- SLC22A6 (solute carrier family 22 member 6)
- SLC22A8 (solute carrier family 22 member 8)
- SLC24A2 (solute carrier family 24 member 2)
- SLC26A4 (solute carrier family 26 member 4)
- SLC4A9 (solute carrier family 4 member 9)
- SLC60A1 (solute carrier family 60 member 1)
- SLC7A14 (solute carrier family 7 member 14)
- SLC8A1 (solute carrier family 8 member A1)
- SPHKAP (SPHK1 interactor, AKAP domain containing)
- ST18 (ST18 C2H2C-type zinc finger transcription factor)
- ST8SIA5 (ST8 alpha-N-acetyl-neuraminide alpha-2,8-sialyltransferase 5)
- SVOP (SV2 related protein)
- SYNE1 (spectrin repeat containing nuclear envelope protein 1)
- TBR1 (T-box brain transcription factor 1)
- TMEM130 (transmembrane protein 130)
- TMOD2 (tropomodulin 2)
- TNR (tenascin R)
- TRPM3 (transient receptor potential cation channel subfamily M member 3)
- TTC7B (tetratricopeptide repeat domain 7B)
- UNC13C (unc-13 homolog C)
- UNC80 (unc-80 subunit of NALCN channel complex)
- XKR4 (XK related 4)
- ZC3H6 (zinc finger CCCH-type containing 6)
- ZEB2 (zinc finger E-box binding homeobox 2)
- ZNF385D (zinc finger protein 385D)
- ZNF471 (zinc finger protein 471)
